Organism: Mus musculus
Source: Enrichr library MGI Mammalian Phenotype 2017
Set type: genes associated with a phenotype

Genes (39):
- Dcc (DCC netrin 1 receptor)
- Egr1 (early growth response 1)
- Esr2 (estrogen receptor 2 (beta))
- Rbl1 (RB transcriptional corepressor like 1)
- Sipa1 (signal-induced proliferation associated gene 1)
- Gnrh1 (gonadotropin releasing hormone 1)
- Itgb2 (integrin beta 2)
- Hbb (hemoglobin beta chain complex)
- Smap1 (small ArfGAP 1)
- Cyp19a1 (cytochrome P450, family 19, subfamily a, polypeptide 1)
- Cnn2 (calponin 2)
- Lig1 (ligase I, DNA, ATP-dependent)
- Nfkbia (nuclear factor of kappa light polypeptide gene enhancer in B cells inhibitor, alpha)
- Myb (Myb proto-oncogene, transcription factor)
- Cd47 (CD47 antigen (Rh-related antigen, integrin-associated signal transducer))
- Mir146 (microRNA 146)
- Sh2b3 (SH2B adaptor protein 3)
- Cebpe (CCAAT/enhancer binding protein epsilon)
- Prkdc (protein kinase, DNA activated, catalytic polypeptide)
- Npm1 (nucleophosmin 1)
- Sharpin (SHANK-associated RH domain interacting protein)
- Htr3a (5-hydroxytryptamine (serotonin) receptor 3A)
- Samd9l (sterile alpha motif domain containing 9-like)
- Jam2 (junction adhesion molecule 2)
- Spp1 (secreted phosphoprotein 1)
- Lcn2 (lipocalin 2)
- Diaph1 (diaphanous related formin 1)
- Asxl1 (ASXL transcriptional regulator 1)
- Cdkn2c (cyclin dependent kinase inhibitor 2C)
- Ccne1 (cyclin E1)
- Relb (Relb proto-oncogene, NFKB subunit)
- Spta1 (spectrin alpha, erythrocytic 1)
- Flt3 (FMS-like tyrosine kinase 3)
- Crebbp (CREB binding protein)
- Csf3r (colony stimulating factor 3 receptor)
- Irf8 (interferon regulatory factor 8)
- Spi1 (Spi-1 proto-oncogene)
- Tet2 (tet methylcytosine dioxygenase 2)
- Uros (uroporphyrinogen III synthase)

Set: MP:0000321 increased bone marrow cell number
